GO term: response to nematode
Species: Homo sapiens
Database: Gene Ontology annotations
Description: Any process that results in a change in state or activity of a cell or an organism (in terms of movement, secretion, enzyme production, gene expression, etc.) as a result of a stimulus from a nematode.
Identifier: GO:0009624
Synonyms: response to nematodes
Parent terms: is a response to other organism
Aspect: biological process
Evidence codes: IEA electronic annotation; ISS sequence or structural similarity

Genes annotated directly (2):
- CYP1A1 (cytochrome P450 family 1 subfamily A member 1): involved in, IEA
- ITLN1 (intelectin 1): involved in, ISS
